Disease: Plaque, Amyloid
Species: Homo sapiens
Database: DisGeNET, all sources
UMLS: C2936349
Class: Acquired Abnormality

Score 0.3 or more (2):
- APP (amyloid beta precursor protein)
- MAOB (monoamine oxidase B)

Score 0.1 to 0.3 (5):
- APOE (apolipoprotein E)
- IAPP (islet amyloid polypeptide)
- MAPT (microtubule associated protein tau)
- PRNP (prion protein (Kanno blood group))
- TTR (transthyretin)

Score below 0.1, mostly text-mined (116):
- BACE1 (beta-secretase 1)
- APOA1 (apolipoprotein A1)
- APCS (amyloid P component, serum)
- GFAP (glial fibrillary acidic protein)
- PSEN1 (presenilin 1)
- LYZ (lysozyme)
- TREM2 (triggering receptor expressed on myeloid cells 2)
- SERPINA3 (serpin family A member 3)
- BDNF (brain derived neurotrophic factor)
- MME (membrane metalloendopeptidase)
- SAA1 (serum amyloid A1)
- SNCA (synuclein alpha)
- SYP (synaptophysin)
- TGFBI (transforming growth factor beta induced)
- DYSF (dysferlin)
- SUCLA2 (succinate-CoA ligase ADP-forming subunit beta)
- ABCA1 (ATP binding cassette subfamily A member 1)
- ACHE (acetylcholinesterase (Yt blood group))
- ACTB (actin beta)
- ADAM10 (ADAM metallopeptidase domain 10)
- AGER (advanced glycosylation end-product specific receptor)
- AGT (angiotensinogen)
- AGTR1 (angiotensin II receptor type 1)
- AIF1 (allograft inflammatory factor 1)
- ALOX5 (arachidonate 5-lipoxygenase)
- APOC2 (apolipoprotein C2)
- SERPINC1 (serpin family C member 1)
- ATM (ATM serine/threonine kinase)
- B2M (beta-2-microglobulin)
- BCL2 (BCL2 apoptosis regulator)
- BRCA2 (BRCA2 DNA repair associated)
- TSPO (translocator protein)
- C1R (complement C1r)
- CAPN2 (calpain 2)
- CASP3 (caspase 3)
- CD68 (CD68 molecule)
- CDSN (corneodesmosin)
- CEBPD (CCAAT enhancer binding protein delta)
- CHRM3 (cholinergic receptor muscarinic 3)
- CHRNA4 (cholinergic receptor nicotinic alpha 4 subunit)
- CR1 (complement C3b/C4b receptor 1 (Knops blood group))
- CST3 (cystatin C)
- CTSB (cathepsin B)
- CTSD (cathepsin D)
- CTSK (cathepsin K)
- CTSZ (cathepsin Z)
- CYP27A1 (cytochrome P450 family 27 subfamily A member 1)
- DCN (decorin)
- ENO2 (enolase 2)
- FANCD2 (FA complementation group D2)
- FAP (fibroblast activation protein alpha)
- FOLH1 (folate hydrolase 1)
- GLP1R (glucagon like peptide 1 receptor)
- GNAI1 (G protein subunit alpha i1)
- GRN (granulin precursor)
- GRIN1 (glutamate ionotropic receptor NMDA type subunit 1)
- GSN (gelsolin)
- HSD17B10 (hydroxysteroid 17-beta dehydrogenase 10)
- HTT (huntingtin)
- HSPB1 (heat shock protein family B (small) member 1)
- HSPB2 (heat shock protein family B (small) member 2)
- IGF2 (insulin like growth factor 2)
- ITGAX (integrin subunit alpha X)
- LECT2 (leukocyte cell derived chemotaxin 2)
- SH2D1A (SH2 domain containing 1A)
- MAP2 (microtubule associated protein 2)
- MPO (myeloperoxidase)
- MT2A (metallothionein 2A)
- MT3 (metallothionein 3)
- MTNR1B (melatonin receptor 1B)
- NEU1 (neuraminidase 1)
- PAEP (progestagen associated endometrial protein)
- PIK3CA (phosphatidylinositol-4,5-bisphosphate 3-kinase catalytic subunit alpha)
- PIK3CB (phosphatidylinositol-4,5-bisphosphate 3-kinase catalytic subunit beta)
- PIK3CD (phosphatidylinositol-4,5-bisphosphate 3-kinase catalytic subunit delta)
- PIK3CG (phosphatidylinositol-4,5-bisphosphate 3-kinase catalytic subunit gamma)
- PLG (plasminogen)
- PTPRC (protein tyrosine phosphatase receptor type C)
- MOK (MOK protein kinase)
- RENBP (renin binding protein)
- S100B (S100 calcium binding protein B)
- SFRP1 (secreted frizzled related protein 1)
- SNAP25 (synaptosome associated protein 25)
- TLR3 (toll like receptor 3)
- TLR4 (toll like receptor 4)
- SLC30A3 (solute carrier family 30 member 3)
- LRP8 (LDL receptor related protein 8)
- PIK3R3 (phosphoinositide-3-kinase regulatory subunit 3)
- HSPB3 (heat shock protein family B (small) member 3)
- SLC33A1 (solute carrier family 33 member 1)
- ITM2B (integral membrane protein 2B)
- RAPGEF5 (Rap guanine nucleotide exchange factor 5)
- CEBPZ (CCAAT enhancer binding protein zeta)
- TSHZ1 (teashirt zinc finger homeobox 1)
- ABCA7 (ATP binding cassette subfamily A member 7)
- OGA (O-GlcNAcase)
- CYP46A1 (cytochrome P450 family 46 subfamily A member 1)
- SH2B1 (SH2B adaptor protein 1)
- TMEM176B (transmembrane protein 176B)
- HOOK2 (hook microtubule tethering protein 2)
- HOOK1 (hook microtubule tethering protein 1)
- GSAP (gamma-secretase activating protein)
- HOOK3 (hook microtubule tethering protein 3)
- COL25A1 (collagen type XXV alpha 1 chain)
- GGTLC1 (gamma-glutamyltransferase light chain 1)
- NLRP3 (NLR family pyrin domain containing 3)
- SPACA3 (sperm acrosome associated 3)
- FSIP1 (fibrous sheath interacting protein 1)
- TMPRSS6 (transmembrane serine protease 6)
- ANO5 (anoctamin 5)
- FOLH1B (folate hydrolase 1B (pseudogene))
- TAS2R62P (taste 2 receptor member 62, pseudogene)
- MIR342 (microRNA 342)
- SCFV (single-chain Fv fragment)
- PGR-AS1 (PGR antisense RNA 1)
- LOC102724197 (inactive glutathione hydrolase 2)
